microRNA set: Chl1
Species: Mus musculus
Database: miEAA, miRTarBase mature

microRNAs (8):
mmu-miR-7b-5p, mmu-miR-24-3p, mmu-miR-495-3p, mmu-miR-362-5p, mmu-miR-340-5p, mmu-miR-9-5p, mmu-miR-17-5p, mmu-miR-1192
